blood pressure trait
Rattus norvegicus, Rat Genome Database Vertebrate Trait annotations

Any measurable or observable characteristic related to the hydrostatic force exerted by the blood perpendicular to the blood-tissue surface.

Identifier: VT:0000183
Parent terms: is a hemodynamics trait
Evidence codes: IDA direct assay

Genes annotated directly (1):
- Nr4a1 (nuclear receptor subfamily 4, group A, member 1): IDA PMID:24722447
